# D-serine catabolic process

Organism: Aspergillus nidulans FGSC A4
Source: Gene Ontology annotations
Aspect: biological process
Evidence codes: IBA biological aspect of ancestor; IEA electronic annotation

The chemical reactions and pathways resulting in the breakdown of D-serine.

Genes annotated directly (1):
- ANIA_07140 (D-serine ammonia-lyase DSD1): involved in, IBA; IEA

Identifier: GO:0036088
Synonyms: D-serine breakdown; D-serine catabolism; D-serine degradation
Parent terms: is a D-amino acid catabolic process
